Organism: Saccharomyces cerevisiae S288C
Source: Gene Ontology annotations
Aspect: cellular component
Evidence codes: IBA biological aspect of ancestor; IDA direct assay; IEA electronic annotation

Genes annotated directly (7):
- PRE10: part of, IDA PMID:9087403; IEA; IBA
- PRE5: part of, IDA PMID:9087403; IEA; IBA
- PRE6: part of, IDA PMID:9087403; IEA; IBA
- PRE8: part of, IDA PMID:9087403; IEA; IBA
- PRE9: part of, IDA PMID:9087403; IEA; IBA
- PUP2: part of, IDA PMID:9087403; IEA; IBA
- SCL1: part of, IDA PMID:9087403; IEA; IBA

GO term: proteasome core complex, alpha-subunit complex
The proteasome core subcomplex that constitutes the two outer rings of the proteasome core complex. An example of this component is found in Mus musculus.
Identifier: GO:0019773
Parent terms: is a intracellular protein-containing complex; part of proteasome core complex
